teratoma
Caenorhabditis elegans, Alliance of Genome Resources disease annotations

A germ cell and embryonal cancer that is an encapsulated tumor with tissue or organ components resembling normal derivatives of all three germ layers.

Identifier: DOID:3307
Synonyms: dysembryoma; dysembryomas; teratoid tumor; teratoid tumors; teratomas
Parent terms: is a germ cell and embryonal cancer
Child terms with annotated genes: atypical teratoid rhabdoid tumor (1); mature teratoma (4)
Evidence codes: IEA electronic annotation

Associated genes (6):
- pgm-1 (phosphoglucomutase (alpha-D-glucose-1,6-bisphosphate-dependent)): implicated via orthology, IEA based on PGM1 (Hsa)
- trt-1 (Telomerase reverse transcriptase): marker via orthology, IEA based on TERT (Hsa)
- ndk-1 (Nucleoside diphosphate kinase): implicated via orthology, IEA based on NME1 (Hsa), NME2 (Hsa)
- hmp-2 (Armadillo/beta-catenin-like repeat protein;Beta-catenin-like protein hmp-2): marker via orthology, IEA based on CTNNB1 (Hsa)
- pgm-3 (Phosphoacetylglucosamine mutase): implicated via orthology, IEA based on PGM3 (Hsa)
- cwn-2 (Protein Wnt-2): marker via orthology, IEA based on WNT2B (Hsa)

Further genes annotated to more specific terms (5):
let-60, sma-2, unc-30, daf-16, snfc-5
